Organism: Homo sapiens
Source: ChEA3 tissue library, cervix
Content: genes co-expressed with the factor in samples of this tissue

Co-expressed genes (300):
ZNF969P C2orf92 CR1 KCNE3 CHMP4A MPEG1 SMIM26 SCIMP GBGT1 TRAC FER1L5 ZNF383 ADRA1A SLC25A34 SYP DISC1 ARHGEF38 PAIP2 ZNF761 ANXA4 IRAK3 TMEM191C ZNF470 LASP1NB GALNT16
PLEKHO1 RPL23AP87 ZNF154 AAMDC PDXDC2P ACSM3 GEMIN6 ADCY2 ACSL6 ITIH5 CD96 ACYP2 FGD5 AFF3 MEF2C VENTX CTD-3088G3.8 LINC00674 CHFR GABARAP AC005154.7 ZNF273 DLEC1 NICN1 RP11-568K15.1
ELN ASRGL1 FRRS1L NCKAP1L SIGLEC10 TMEM258 MAGI2 ZNF43 CDH6 LRRC74BNL CHST6 ZNF737 DDX25 CCDC146 FAR2 PRSS3P3 OR2A25 PRSS3P2 RP11-497H16.7 CROCCP3 RPSAP35 IPO5P1 PLBD1 ADIPOQ ADAP2
ZNF385C OR5B10P TPRG1 ZNF765 PGCKA1 SAMD5 RUNDC3A ERCC4 SPN ZNF429 ELMO1 IGKV1-35 MED28P8 SRARP RP11-502F1.2 RP11-212D3.2 FAM161B FAM153CP LCE3A ICA1 PRPF18 ARSD FAM153B BAZ2B CTC-352P4.1
OR5BC1P RP11-815I9.3 CA5B IFNG IQANK1 LAT SPECC1L-ADORA2A OR2AT1P ADAMTS7P4 ZNF790 GTF2IP12 AC093642.5 OR5H6 RSU1P2 CTC-312O10.2 ZNF583 RP13-644M16.4 ARMCX4 UHRF2P1 UBE2L5 OR8B8 RHBDL2 MRPS31P5 RPL21P109 CWC15
FBXO27 NBDY FRG1HP FGGY MED4 VN1R40P CDC42EP3 BMS1P17 PLEKHM3 PKD2L2 TIE1 NUDT7 MALRD1 CFAP91 RP11-74M13.6 C10orf143 NTRK3 ZNF600 IFT38 ZNF793 VXN RP11-6L6.2 RP11-241I20.4 HDAC9 VN1R34P
AKTIP CAPN5 EAF1 PLA2G15 OR1R1 HMGN2P46 CCDC32 SYNE4 PPP2R2D APOBEC3G C15orf61 SMIM31 PREX2 ZNF536 TRAJ54 TZMP1 MYB ZNF91 RPL23AP32 TPTE2P2 USP17L1 IKZF3 TRBV11-3 SASH3 OR5G3
CCDC192 FAM166AP4 ENTPD1 SERPINA15P SUGT1 DFFB ZNF839 RBMY2BP TRDC SIRPB2 ITGAL OR10G2 RP11-295P9.13 FAM153A FAM166AP2 AC007327.6 IGLV3-24 SCN7A ZC3H6 UBE2Q2P1 COX20 H3C6 BEND7 RP4-710L4.2 ZNF573
MISFA RHEX ZNF785 DNAJB13 ADH1B RP11-350E12.6 SLC8A1 RP11-179A10.3 RAB40B LEF1 TMF1 DEFA5 ZNF813 LAP3 AC007040.11 RPL23AP53 KCP RPH3AL DNAI4 ZNF141 SNX20 RP11-10F11.2 RP11-226E21.4 AC007237.2 TMEM128
AMY1A RPS4Y1 RP11-1267H10.4 TRPV2 NMNAT1 ZNF208 SAA2 RP11-368M16.7 PIK3R6 AF213884.1 HOATZ SERTAD4BP AC171558.2 ANG ROCK1 RP11-583F24.7 DUSP19 OR7E25P OR5H7P SPATA19 HYDIN TRAJ37 SLCO5A1 CUBN TMPRSS11BNL
RP11-52B19.10 ZSCAN5A DGCR5 RORA LIMS3 KCNN3 GTF2IRD2 DNAAF4 ZNF778 R3HDM2 GPR65 VENTXP7 MAL RP11-108M9.5 ARSLP1 ZNF808 XKR4 RP11-142C4.5 ATP2C2 CD34 TPTE2P6 ZNF566 TCTN2 UBE2Q2P2 UPK1A
SLC28A2 AC087499.9 ZNF788P RP11-810K23.6 TRPV5 DPPA3P3 RP11-143N13.4 NANOS1 ATP1A2 GSTM5P1 IGLV3-12 RP11-434D12.1 PROM1 ZNF846 BACH2 OR8B10P OR7E140P PARM1 ZEB2 CLSTN2 GHRL PIGBOS1 COQ10A RP1-37E16.12 OR51C1

Transcription factor: ZNF345 (zinc finger protein 345)
